# Increased Spleen Iron Level MP:0008809

Organism: Mus musculus
Source: Enrichr library MGI Mammalian Phenotype Level 4 2024
Set type: genes associated with a phenotype
Resource: http://www.informatics.jax.org/

Genes (19):
- Add2 (adducin 2)
- Ank1 (ankyrin 1, erythroid)
- Cp (ceruloplasmin)
- Epb42 (erythrocyte membrane protein band 4.2)
- Fbxl5 (F-box and leucine-rich repeat protein 5)
- Grk6 (G protein-coupled receptor kinase 6)
- Hbb (hemoglobin beta chain complex)
- Hfe (homeostatic iron regulator)
- Hyal2 (hyaluronoglucosaminidase 2)
- Kcnn4 (potassium intermediate/small conductance calcium-activated channel, subfamily N, member 4)
- Klf1 (Kruppel-like transcription factor 1 (erythroid))
- Nmnat3 (nicotinamide nucleotide adenylyltransferase 3)
- Prkab1 (protein kinase, AMP-activated, beta 1 non-catalytic subunit)
- Prkag1 (protein kinase, AMP-activated, gamma 1 non-catalytic subunit)
- Spic (Spi-C transcription factor (Spi-1/PU.1 related))
- Slc40a1 (solute carrier family 40 (iron-regulated transporter), member 1)
- Tfr2 (transferrin receptor 2)
- THUMPD3-AS1
- Uros (uroporphyrinogen III synthase)
